Charcot-Marie-tooth disease axonal type 2FF
Homo sapiens, Rat Genome Database disease ontology annotations

A Charcot-Marie-Tooth disease type 2 characterized by early-childhood onset of difficulties walking or running due to atrophy and weakness of the lower limbs that has material basis in heterozygous mutation in the CADM3 gene on chromosome 1q21. Additional symptoms include foot and ankle deformities requiring surgery or walking aids, variable distal sensory impairment, and prominent involvement of the upper limbs, with weakness and atrophy of the forearm, wrist, and intrinsic hand muscles.

Identifier: DOID:0070836
Synonyms: Charcot-Marie-Tooth disease type 2FF; Charcot-Marie-Tooth neuropathy type 2FF; CMT2FF
Parent terms: is a Charcot-Marie-Tooth disease type 2; is a autosomal dominant disease
Evidence codes: IAGP association of genotype and phenotype

Genes annotated directly (1):
- CADM3 (cell adhesion molecule 3): IAGP from OMIM; IAGP from ClinVar PMID:25741868
